# PMC6800510-supp 071423.119 Supplemental Table S2.xlsx-TALS Amnio U12 IR-geneName INSR

Organism: Homo sapiens
Source: Enrichr library Rummagene kinases
Set type: gene sets mined from supplementary tables of open-access papers
Resource: https://rummagene.com/

Genes (180):
RABL2B, MCMBP, DIAPH1, SUDS3, CDK5, DRAM2, SPCS2, ERCC5, ICE1, SPAG16, NOL8, GOSR1, MAGT1, TMEM87A, HDHD5, PSMA1, EML4, RAB6A, ZFC3H1, ASCC2, CUL4A, CIAO2B, MAPK14, SRSF10, WDR1,
RELCH, CUL1, WDFY1, CNIH4, PCNX2, CHD4, SRPK1, ALG12, SPEG, CCNT2, RAB6C, PPP2R2A, NAA60, RMP64, SPTSSA, AP2A2, SLC12A9, TBCK, CLCN7, BTAF1, RECQL5, AHCTF1, VPS35L, SLC9A8, UBXN4,
GPAA1, NAA16, SMYD3, MED23, INSIG1, CRTC3, KCMF1, TSPYL2, CGRRF1, ARPC5, TCEA2, WDR11, VEZT, SMPD4, USO1, THOC2, CIP2A, CCDC28A, PPME1, POLR2E, MLXIP, RAB6D, CAPN1, EIF3I, MCTS1,
WDR41, DYNC1LI1, GMFB, CEP170, PSME3IP1, MYH9, NCBP2L, TMEM107, SPG11, RHBDD2, TCTN1, FIG4, TCEA1, EXOSC9, ZDHHC1, SLC30A5, GBP1, SSR3, ATP6V1A, EML3, MAPK8, CUEDC1, CEP164, CRNKL1, VAC14,
PLCD3, HNRNPM, PTEN, SMS, TGS1, NOL11, DYNC1LI2, CRYZL1, IFT122, CCNK, CAPN2, IFT74, CDC50A, PLCD1, POLR1E, KANSL2, C2CD3, RNF123, TMEM161B, EML2, NAA20, TRIT1, STXBP5, SLC66A3, EED,
ATG3, MAPK1, USP14, DONSON, IPO5, FRA10AC1, SRP72, NUP160, CRTC2, RAPGEF1, CNST, E2F6, USP21, SRPK2, SLC8B1, HECTD2, CEP170B, XRCC5, ARPC5L, SFI1, SETD1A, KIFAP3, PPIL4, IFT80, DERL2,
GAK, ZC3HC1, MYH10, LSM12, TMEM258, MARCHF6, PPP2R2D, TXNRD2, PIGB, PCTP, HNRNPL, TMEM41B, MAPK9, SMAP2, LZTR1, PAXIP1, AP1M1, GBP3, NAA38, SACM1L, NCBP2, DCTN6, MAPK12, MAPK11, GBP2,
VBP1, RPL4, ZCCHC8, RABL2A, NCBP1

Study: PMC6800510
